microRNA set: GO0045838 positive regulation of membrane potential
Species: Mus musculus
Database: miEAA, miRWalk GO mature

microRNAs (7):
- mmu-miR-301a-3p
- mmu-miR-7b-5p
- mmu-miR-21a-5p
- mmu-miR-149-5p
- mmu-miR-155-5p
- mmu-miR-136-5p
- mmu-miR-758-3p
